PMC4496176-oncotarget-06-8687-s003.xls-breast Down-Regulated-00240 Pyrimidine Metabolism 28
Homo sapiens, Enrichr library Rummagene signatures

Study: PMC4496176
Set type: gene sets mined from supplementary tables of open-access papers
Resource: https://rummagene.com/

Labelled down (16):
- VSX2 (visual system homeobox 2)
- MEF2A (myocyte enhancer factor 2A)
- TBP (TATA-box binding protein)
- PLXNA2 (plexin A2)
- PAX2 (paired box 2)
- E2F1 (E2F transcription factor 1)
- ETS2 (ETS proto-oncogene 2, transcription factor)
- MYOD1 (myogenic differentiation 1)
- HOXA7 (homeobox A7)
- ZNF628 (zinc finger protein 628)
- ETV4 (ETS variant transcription factor 4)
- FOXO4 (forkhead box O4)
- PPARG (peroxisome proliferator activated receptor gamma)
- NFE2L1 (NFE2 like bZIP transcription factor 1)
- STAT1 (signal transducer and activator of transcription 1)
- RFX1 (regulatory factor X1)
